Organism: Homo sapiens
Source: Probes & Drugs

Targets (12):
- HDAC1 (histone deacetylase 1): cellular pActivity 5.15
- HDAC10 (histone deacetylase 10): biochemical pActivity 5.9
- HDAC11 (histone deacetylase 11): cellular pActivity 6.0
- HDAC2 (histone deacetylase 2): cellular pActivity 5.07
- HDAC3 (histone deacetylase 3): cellular pActivity 5.26
- HDAC4 (histone deacetylase 4): cellular pActivity 5.32
- HDAC5 (histone deacetylase 5): cellular pActivity 5.65
- HDAC6 (histone deacetylase 6): cellular pActivity 9.1
- HDAC7 (histone deacetylase 7): cellular pActivity 6.12
- HDAC8 (histone deacetylase 8): cellular pActivity 6.2
- HDAC9 (histone deacetylase 9): biochemical pActivity 5.72
- NCOR2 (nuclear receptor corepressor 2): cellular pActivity 5.26

Compound: PD134163
